Organism: Homo sapiens
Source: ChEA3 tissue library, retina
Content: genes co-expressed with the factor in samples of this tissue

Co-expressed genes (300):
ZNF664, GNAQ, SLC25A36, CYP2R1, SPIN1, ZRANB2, UBE2R2, UBE2D1, MICU2, BTF3L4, TAF11, CDC16, SPCS2, UBTD2, KLF11, HADH, FNBP1L, SLC35A1, ZBTB5, UBE2E1, AADAT, NPIPA7, WDR82, MARCHF5, DCAF12,
TIAL1, HDAC2, CERS6, ZBTB26, HNRNPA3, SH3YL1, NAP1L1, RBPJ, RFXAP, RPL22, DYNLT1, RADX, ANKRD49, HNRNPUL2, COMMD2, UBP1, HPF1, EIF4G2, CCNI, CTDSP2, HNRNPD, LRRN1, RTL5, TAB2, SNX4,
SRSF8, CGGBP1, L3MBTL3, HNRNPA1L2, MORF4L1, SQLE, CBLB, WASF1, MAP4K4, UBE2K, H3-3A, HNRNPA0, SEPHS1, TARDBP, RPL7, DORIP1, ZC2HC1A, TSPYL4, PCDHB15, MSANTD3-TMEFF1, GTF3C4, ZNF697, CNOT6, RPL5, BEND7,
EXOSC9, TMEM260, SH3GLB1, SUPT20H, AZI2, RPS24, EIF4EBP2, FRS2, ACTL6A, VTA1, SRSF11, EIF3E, ZFP36L2, CPSF7, PTMA, ZNF354A, GOLM1, SLC35B3, GLT8D1, GFOD3P, MED4, AFDN, TRIM45, VANGL2, AHSA2P,
E2F6, TMSB15B, FXR1, UBXN2B, HNRNPK, MAP3K7, CLDND1, NUDT11, HNRNPH3, ING3, SESTD1, PJVK, RBM17, TMEM218, TMEM123, STAMBP, ZFTA, HNRNPDL, PDCL3P4, UBE2E3, VCPKMT, GOPC, CCDC112, CHAMP1, ACTR8,
TTC14, DZIP1, ZNF618, MAT2A, PLPP5, RCOR1, ANAPC4, SMARCD1, TSLIG3B, CIBAR1, TRA2A, GOLGA6L4, SEPTIN2, PPP6C, RP11-488L18.4, ZNF22, ZNF251, PRUNE1, SF1, TDP2, HNRNPA1, PPP2R3C, METAP1D, ZNF711, RP11-242D8.2,
CCDC34, GORAB, DCAF7, LRCH2, DDX39B, STMP1, CCDC50, TDRP, NIPSNAP2, MARCHF6, BIVM, RBIS, ZSCAN9, RPL9P29, IVNS1ABP, TIPRL, FAM76B, RP11-326C3.16, PPWD1, ATP2C1, SCYL2, NAALAD2, PRPF39, MAML1, DAAM1,
GMCL1, H2BW2, COG3, RPL30, ADHFE1, RAB28P5, ZBTB39, DYNC1I2, GSTA4, CASP3, TSTD2, ZNF146, RP4-635E18.9, SYNCRIP, TMEM198B, NREP, SRSF6, ZNF311, RP11-949J7.8, ZDHHC6, CCDC14, AGER, EIF2B1, MYEF2, MRPL44,
SIKE1, RPS3A, MTERF3, SMARCE1, DCTN4, PANK3, EIF1B, RP11-62J1.3, ZC3H11A, SS18L1, RP11-266L9.6, NSUN7, TMEM81, YAE1, ZNF84, PNISR, NCBP2, GPR135, SCML2P2, YWHAQ, RPS6, RPL6, ZNF738, RNF122, ZNF300,
ABITRAM, MEAF6, RAP2A, NAP1L4, SIX3, ZNF384, PBX2, MSL1, ZNF322, ING4, NPR2, SACM1L, DCP1A, OCIAD1, FCF1P2, TIA1, ZMYND11, MTCYBP21, NFYA, MARCKSL1, ATG12, RCN1P2, FADS1, ARGLU1, ANXA9,
ANKRA2, RP11-420K14.3, STX7, CXADR, TATDN2, RP9, NBPF11, NUDT5, FAR1, C8orf44, ZNF117, ANKRD50, NR2C1, MEX3A, ARMCX3, UBE2D2, HMGB1, SFPQ, ADGRA3, SUMO1, MACROH2A2, NRAS, CD24, GNAI1, AC024937.6,
SRSF3, VASH2, TMEM128, RNFT1, PRPF38B, PABPN1, RNF44, EFNB3, ZFAND5, CDK19, AP3M1, RPS23, RP4-657E11.10, WDR26, RCBTB2, UPF3A, ERI2, ZFP69, ARL4A, CAVIN4, TRMT13, RAB6A, ZNF32, EIF3EP1, AC005517.3

Transcription factor: ZNF706 (zinc finger protein 706)
